abnormal main body axis
Xenopus tropicalis, Xenbase phenotype annotations

Abnormality of main body axis.

Identifier: XPO:0142056
Synonyms: abnormality of main body axis

Genes whose perturbation gives this phenotype (1):
- acbd6 (acyl-CoA binding domain containing 6): CRISPR PMID:37951597
